# Multiple_stress iModulon

Organism: Bradyrhizobium diazoefficiens USDA 110
Source: iModulonDB, dataset modulome
Method: independent component analysis of an RNA expression compendium
Expression variance explained: 1.47%

Member genes:
- bll7849
- bll5457
- blr2500
- bll3418
- blr4067
- blr2577
- bll7983
- blr7542
- blr0736
- bll3416
- bll4011
- bll1068
- bll2701
- blr3420
- bll4461
- bll5344
- bll3504
- bll2771
- bll3419
- blr4013
- bll3948
- bll4010
- blr2774
- bll0735
- bll2772
- blr2776
- blr6636
- blr5122
- bll7429
- bll2775
- bsl4436
- bll4012
- bll3417
- bsl5486
- bsl7428
- blr1151
- bsr4694
- blr2773

Regulator: Multiple_stress
Function: Multiple stress response, Hydrogen peroxide
Category: Stress
